hydrolase activity, acting on carbon-nitrogen (but not peptide) bonds, in linear amides
Macaca mulatta, Gene Ontology annotations

Catalysis of the hydrolysis of any non-peptide carbon-nitrogen bond in a linear amide.

Identifier: GO:0016811
Parent terms: is a hydrolase activity, acting on carbon-nitrogen (but not peptide) bonds
Child terms with annotated genes: peptide-N4-(N-acetyl-beta-glucosaminyl)asparagine amidase activity (1); N-acetylglucosaminylphosphatidylinositol deacetylase activity (1); beta-ureidopropionase activity (1); N4-(beta-N-acetylglucosaminyl)-L-asparaginase activity (1); amidase activity (3); aminoacylase activity (4); arylformamidase activity (1); glutaminase activity (5); N-acetylglucosamine-6-phosphate deacetylase activity (1); N-acetylmuramoyl-L-alanine amidase activity (4); N-acylsphingosine amidohydrolase activity (6); fatty acid amide hydrolase activity (5); pantetheine hydrolase activity (3); aspartoacylase activity (1); protein-malonyllysine demalonylase activity (1); protein deglycase activity (1); peptide deformylase activity (1); tubulin deacetylase activity (2); adenosine 5'-monophosphoramidase activity (4); N-(long-chain-acyl)ethanolamine deacylase activity (1); arylalkyl acylamidase activity (1); biotinidase activity (1); N-acetylglucosamine deacetylase activity (2); omega-amidase activity (1); protein-glutamine glutaminase activity (1); lipoamidase activity (1); protein-N-terminal glutamine amidohydrolase activity (1); deaminated glutathione amidase activity (1); histone deacetylase activity, hydrolytic mechanism (11); protein decrotonylase activity (5); protein de-2-hydroxyisobutyrylase activity (2); protein asparagine deamidase activity (3)
Aspect: molecular function
Evidence codes: IBA biological aspect of ancestor; IEA electronic annotation

Genes annotated directly (2):
- PM20D1 (peptidase M20 domain containing 1): enables, IEA; IBA
- ASPA (aspartoacylase): enables, IEA; IBA

Genes annotated directly: enables, IEA (14):
ACY3, ASAH1, BTD, HDAC1, HDAC10, HDAC2, HDAC6, KLK3, NIT1, NIT2, NTAQ1, VNN1, VNN2, VNN3

Further genes annotated to more specific terms (51):
HDAC3 PARK7 HINT1 HDAC4 PGLYRP2 LOC708660 AADAC ASRGL1 FHIT UQCRH UPB1 CTPS1 NADSYN1 QRSL1 CITED1 HDAC11 PGLYRP4 HDAC7 ASAH2 HDAC9 GLS HINT3 HDAC5 AFMID SIRT4
ACER3 NDST4 CAD NDST2 LOC100425407 CAT ASPG AMDHD2 ACER2 TGM2 HINT2 PGLYRP1 FAAH2 SIRT1 NGLY1 SIRT5 NTAN1 ACER1 PDF AGA HDAC8 SIRT2 NAAA PIGL PGLYRP3
GLS2
